Set: SLIT1-AS1
Species: Homo sapiens
Database: Enrichr library lncHUB lncRNA Co-Expression
Set type: genes whose expression correlates most with the named gene across public RNA-seq samples
Resource: https://amp.pharm.mssm.edu/lnchub/

Genes (100):
ACSBG2, ACTL7A, ACTL7B, ACTL9, ACTRT2, ADAM30, AKAP4, ANKRD7, BOD1L2, BPIFA3, C10orf120, C10orf53, C10orf62, C16orf78, C16orf82, C1orf185, C20orf173, C3orf22, CAPZA3, CATSPERZ, CCDC42, CCDC54, CCDC70, CCT8L2, CETN1,
CIMIP4, CMTM2, CYLC1, CYLC2, DKKL1, DNAJB8, EPPIN, EPPIN-WFDC6, FAM236A, FAM24A, FAM47B, FSCB, GARIN3, GK2, GOT1L1, H1-7, HMGB4, IQCF2, IQCF3, IRGC, KIF2B, LELP1, ODF1, OOSP2, OR10G3,
OR1K1, OR2F2, OR2Z1, OR4C5, OR5C1, P3R3URF, PAPOLB, PDHA2, PGK2, PHF7, POM121L12, PPP3R2, PRKACG, PRM1, PRM2, PRM3, PRR30, RNF151, SAXO1, SCP2D1, SEPTIN12, SHCBP1L, SMCP, SPACA7, SPATA16,
SPATA19, SPATA3, SPATA31F1, SPEM1, SPEM2, SPPL2C, SSMEM1, SUN5, TEX38, TEX44, TEX51, TEX53, TKTL2, TMCO2, TMCO5A, TNP2, TPD52L3, TSACC, TSPAN16, TSSK1B, TXNDC2, UBQLN3, ZCCHC13, ZNRF4, ZPBP
